Organism: Homo sapiens
Source: Rat Genome Database disease ontology annotations
Evidence codes: ISO sequence orthology

Genes annotated directly (2):
- AQP4 (aquaporin 4): ISO PMID:20851747
- HDAC4 (histone deacetylase 4): ISO PMID:19672313

Disease: Hypoalgesia
A diminished perception of a painful stimulus to a degree that varies significantly from a normal perception of the same stimulus.
Identifier: DOID:9005754
Synonyms: Hypalgesia
Parent terms: is a Pain; is a Somatosensory Disorders
